ribonuclease inhibitor activity
Homo sapiens, Gene Ontology annotations

Binds to and stops, prevents or reduces the activity of ribonuclease.

Identifier: GO:0008428
Synonyms: RNA nuclease inhibitor activity
Parent terms: is a nuclease inhibitor activity
Child terms with annotated genes: endoribonuclease inhibitor activity (2)
Aspect: molecular function
Evidence codes: IBA biological aspect of ancestor; IDA direct assay

Genes annotated directly (3):
- UBE3D (ubiquitin protein ligase E3D): enables, IDA (has input CPSF3) PMID:39032490
- RNH1 (ribonuclease/angiogenin inhibitor 1): enables, IDA (has input RNASE2) PMID:12578357; IDA (has input ANG) PMID:23843625; IDA PMID:3219362; IDA (has input ANG) PMID:3243277; 3 more
- BRAT1 (BRCA1 associated ATM activator 1): enables, IDA (has input INTS11) PMID:39032489; IDA (has input UniProtKB:Q9VAH9) PMID:39032490

Further genes annotated to more specific terms (2):
TMBIM6 ABCE1
